Organism: Homo sapiens
Source: Harmonizome dataset GWASdb SNP-Phenotype Associations
Set type: phenotype
Association: gene-phenotype associations by manual GWAS curation
Measurement: genetic association by data aggregation from genome-wide association and other genetic association studies

Genes (12):
PMS1, CDYL2, TBX1, YWHAZ, IPO7, SUPT20H, ALG5, SLC26A11, RNF220, CHAT, SNTG1, BACH2

Gene list: abnormality of interleukin secretion
Link: http://jjwanglab.org/gwasdb/gwasdb2/gwasdb2/go_trait/HP:0011117
